Organism: Homo sapiens
Source: Rat Genome Database disease ontology annotations
Evidence codes: IAGP association of genotype and phenotype

Genes annotated directly (1):
- MIR140 (microRNA 140): IAGP from OMIM

Disease: spondyloepiphyseal dysplasia Nishimura type
A spondyloepiphyseal dysplasia characterized by disproportionate short stature with short limbs, small hands and feet, midface hypoplasia with a small nose, mild spondylar dysplasia, delayed epiphyseal ossification of the hip and knee, and severe brachydactyly with cone-shaped phalangeal epiphyses that has material basis in heterozygous gain-of-function mutation in the MIR140 gene on chromosome 16q22.1.
Identifier: DOID:0112288
Synonyms: SEDN; SPONDYLOEPIPHYSEAL DYSPLASIA MIR140 TYPE NISHIMURA
Parent terms: is a autosomal dominant disease; is a spondyloepiphyseal dysplasia
